Marimastat
Homo sapiens, DSigDB

Evidence: PubChem bioassay activity

Targets (3):
- ADAM17 (ADAM metallopeptidase domain 17): IC50 0.01147 uM; IC50 0.02541 uM
- PRNP (prion protein (Kanno blood group))
- ADAM10 (ADAM metallopeptidase domain 10): IC50 0.03576 uM; IC50 0.06065 uM
